# NAD(P)HX epimerase activity

Organism: Schizosaccharomyces pombe
Source: Gene Ontology annotations
Aspect: molecular function
Evidence codes: IBA biological aspect of ancestor; IEA electronic annotation

Catalysis of the reactions: (6R)-NADHX = (6S)-NADHX and (6R)-NADPHX = (6S)-NADPHX.

Genes annotated directly (1):
- mug182 (NADHX epimerase): enables, IEA; IBA

Identifier: GO:0052856
Parent terms: is a racemase and epimerase activity
